Set: PVALB+ FAM150B+ Layer 5-6 GABAergic Neuron CL0000617
Species: Homo sapiens
Database: Enrichr library Azimuth Cell Types 2021
Set type: marker genes of a cell type
Resource: https://azimuth.hubmapconsortium.org/

Genes (10):
ALKAL2, ANKRD34B, GPC5, GPR149, MYBPC1, PALMD, PDZRN4, PVALB, SAMD3, TMEM200A
